Organism: Gallus gallus
Source: miEAA, miRBase Cluster precursor

microRNAs (2):
- gga-mir-143
- gga-mir-145

microRNA set: chr13 8492485 8493177
